Relations of Homo sapiens MTMR10 in MSigDB transcription factor motif sets, through Pathway Commons

MTMR10 has its expression controlled by AR; CRX; GATA1; MECOM; NR3C1; PGR; REPIN1; SP1; ZEB1.